# neurodevelopmental disorder with microcephaly, ataxia, and seizures

Organism: Danio rerio
Source: Alliance of Genome Resources disease annotations
Evidence codes: IEA electronic annotation

An autosomal recessive intellectual developmental disorder characterized by global developmental delay and early-onset seizures that has material basis in homozygous or compound heterozygous mutation in the SARS1 gene on chromosome 1p13.

Associated genes (1):
- sars1 (seryl-tRNA synthetase 1): implicated via orthology, IEA based on SARS1 (Hsa)

Identifier: DOID:0070754
Synonyms: NEDMAS; SARS1-related condition; SARS1-related disorders
Parent terms: is a autosomal recessive intellectual developmental disorder; is a microcephaly
